Organism: Bos taurus
Source: Gene Ontology annotations
Aspect: biological process
Evidence codes: IBA biological aspect of ancestor; IEA electronic annotation

Genes annotated directly (1):
- PNPLA1 (patatin like phospholipase domain containing 1): involved in, IBA; IEA

GO term: omega-hydroxyceramide biosynthetic process
The chemical reactions and pathways resulting in the formation of omega-hydroxyceramide/acylceramide.
Identifier: GO:0106342
Parent terms: is a ceramide biosynthetic process
